# calcinosis

Organism: Rattus norvegicus
Source: Alliance of Genome Resources disease annotations
Evidence codes: IDA direct assay; IEA electronic annotation; IEP expression pattern

A calcium metabolism disease that is the result of the formation of calcium deposits in any soft tissue.

Associated genes (29):
- Erbb2 (erb-b2 receptor tyrosine kinase 2): marker via orthology, IEA based on ERBB2 (Hsa)
- Alpi (alkaline phosphatase, intestinal): implicated via orthology, IEA based on PHO8 (Sce)
- Akp3 (alkaline phosphatase 3, intestine, not Mn requiring): implicated via orthology, IEA based on PHO8 (Sce)
- Cd40 (CD40 molecule): marker via orthology, IEA based on CD40 (Hsa)
- Spink1l (serine peptidase inhibitor, Kazal type 1-like): implicated via orthology, IEA based on SPINK1 (Hsa)
- Ctnnb1 (catenin beta 1): marker via orthology, IEA based on CTNNB1 (Hsa)
- Mir155 (microRNA 155): marker, IEP PMID:30973285
- Runx2 (RUNX family transcription factor 2): marker, IEP PMID:31866376
- Bmp4 (bone morphogenetic protein 4): marker via orthology, IEA based on BMP4 (Hsa)
- Spink1 (serine peptidase inhibitor, Kazal type 1): implicated via orthology, IEA based on SPINK1 (Hsa)
- Cd40lg (CD40 ligand): marker via orthology, IEA based on CD40LG (Hsa)
- Smarca4 (SWI/SNF related BAF chromatin remodeling complex subunit ATPase 4): marker, IEP PMID:30973285
- Mir133b (microRNA 133b): marker, IEP PMID:30973285
- Gpx1 (glutathione peroxidase 1): implicated via orthology, IEA based on GPX1 (Hsa)
- Alpp (alkaline phosphatase, placental): implicated via orthology, IEA based on PHO8 (Sce)
- Gpx3 (glutathione peroxidase 3): marker, IEP PMID:24370590
- Enpp1 (ectonucleotide pyrophosphatase/phosphodiesterase 1): implicated via orthology, IEA based on ENPP1 (Hsa)
- Sparc (secreted protein acidic and cysteine rich): marker via orthology, IEA based on SPARC (Hsa)
- Bglap (bone gamma-carboxyglutamate protein): marker via orthology, IEA based on BGLAP (Hsa)
- Tagln (transgelin): marker, IEP PMID:30973285
- Pla2g7 (phospholipase A2 group VII): implicated via orthology, IEA based on PLA2G7 (Hsa)
- Mthfr (methylenetetrahydrofolate reductase): implicated via orthology, IEA based on MTHFR (Hsa)
- Spp1 (secreted phosphoprotein 1): marker via orthology, IEA based on SPP1 (Hsa) | marker, IEP PMID:18390899; IEP PMID:30973285
- Mgp (matrix Gla protein): implicated via orthology, IEA based on MGP (Hsa)
- Pth (parathyroid hormone): implicated, IDA PMID:23486515 | marker, IEP PMID:22634235
- Ager (advanced glycosylation end product-specific receptor): marker via orthology, IEA based on AGER (Hsa)
- Snord118 (small nucleolar RNA, C/D box 118): implicated via orthology, IEA based on SNORD118 (Hsa)
- Alpl (alkaline phosphatase, biomineralization associated): implicated via orthology, IEA based on PHO8 (Sce)
- Fgf23 (fibroblast growth factor 23): marker, IEP PMID:30973285

Further genes annotated to more specific terms (50):
Abcc6, Adar, Agt, Ammecr1, Atp5f1d, Brd4, Cenpc, Clcn3, Clcn4, Clcn5, Cmpk2, Fam20a, Fbn1, Galnt3, Golgb1, Gsn, Ifih1, Il6, Isg15, Jam2, Kl, Lbr, Lsm11, Myorg, Naa60,
Notch1, Nt5e, Ocln, Pdgfb, Pdgfrb, Phactr1, Pik3r1, Polg2, Rnaseh2a, Rnaseh2b, Rnaseh2c, Rrp12, Samd9, Samd9l, Samd9l2, Samhd1, Slc20a2, Slc29a1, Slc34a2, Sod1, Sod2, Tnfrsf11b, Trex1, Vkorc1, Xpr1

Identifier: DOID:182
Synonyms: calcinoses; Microcalcification; Microcalcifications; Microcalcinoses; Microcalcinosis; pathologically calcified structure
Parent terms: is a calcium metabolism disease
Child terms with annotated genes: CREST syndrome (2); basal ganglia calcification (18); normophosphatemic familial tumoral calcinosis (3); hyperphosphatemic familial tumoral calcinosis (4); hereditary arterial and articular multiple calcification syndrome (11); Greenberg dysplasia (1); pulmonary alveolar microlithiasis (1); nephrocalcinosis (9); diffuse idiopathic skeletal hyperostosis (1); Pseudo-TORCH Syndrome (1); Calcification of Aortic Valve (3); Vascular Calcification (2)
